positive regulation of protein refolding (GO:1904592)
Rattus norvegicus, miEAA, GO Annotations indirect mature

microRNAs (1):
- rno-miR-17-5p
